Organism: Xenopus laevis
Source: Gene Ontology annotations
Aspect: molecular function
Evidence codes: IEA electronic annotation; ISS sequence or structural similarity

Genes annotated directly (4):
- casp1.L (caspase 1 L homeolog): enables, IEA; ISS
- casp1.S (caspase 1 S homeolog): enables, IEA; ISS
- casp3.2.S (caspase 3, gene 2 S homeolog): enables, IEA; ISS
- usp16.L (ubiquitin specific peptidase 16 L homeolog): enables, ISS; IEA

Genes annotated directly: enables, IEA (29):
casp7.L, ctss.L, malt1.S, lgmn.S, XB5812047.L, ctsk.L, casp3.2.L, ctsb.L, casp2.L, lgmn.L, casp6.L, casp10.L, ctsh.L, casp10.S, cflar.L, usp1.S, usp48.L, espl1.S, ctss.S, malt1.L, casp9.S, blmh.L, blmh.S, ctsl.L, usp1.L,
ctsb.S, casp7.S, cflar.S, casp8.L

Genes annotated directly: enables, ISS (5):
- usp10.L (ubiquitin specific peptidase 10 L homeolog)
- usp10.S (ubiquitin specific peptidase 10 S homeolog)
- usp12.L (ubiquitin specific peptidase 12 L homeolog)
- usp12.S (ubiquitin specific peptidase 12 S homeolog)
- usp20.L (ubiquitin specific peptidase 20 L homeolog)

Further genes annotated to more specific terms (26):
adgb.L, capn1.L, capn10l.L, capn11.L, capn11.S, capn12.L, capn13.L, capn13.S, capn15.L, capn15.S, capn2.L, capn2.S, capn3.L, capn5.L, capn5.S, capn6.L, capn7.L, capn8.2.L, capn8.3.L, capn8.4.L, capn8.5.L, capn8.L, capn9.L, capn9.S, pigk.S,
XB5844015.L

GO term: cysteine-type endopeptidase activity
Catalysis of the hydrolysis of internal, alpha-peptide bonds in a polypeptide chain by a mechanism in which the sulfhydryl group of a cysteine residue at the active center acts as a nucleophile.
Identifier: GO:0004197
Synonyms: thiol endopeptidase activity
Parent terms: is a endopeptidase activity; is a cysteine-type peptidase activity
Child terms with annotated genes: GPI-anchor transamidase activity (1); calcium-dependent cysteine-type endopeptidase activity (25)
